Organism: Mus musculus
Source: DIANA-TarBase v9

Targets supported by HITS-CLIP (2):
Snx17 Tent5a

microRNA: mmu-miR-411-5p
